Organism: Homo sapiens
Source: DGIdb

Targets (11):
- CD1A (CD1a molecule): TEND, TTD
- CD4 (CD4 molecule): TdgClinicalTrial
- CD86 (CD86 molecule): TdgClinicalTrial
- CTLA4 (cytotoxic T-lymphocyte associated protein 4): NCI
- FCGR2B (Fc gamma receptor IIb): TdgClinicalTrial
- FCGR3A (Fc gamma receptor IIIa): PharmGKB
- ITGAL (integrin subunit alpha L): NCI, TdgClinicalTrial
- ITGAV (integrin subunit alpha V): TdgClinicalTrial
- ITGB1 (integrin subunit beta 1): TdgClinicalTrial
- ITGB3 (integrin subunit beta 3): TdgClinicalTrial
- MR1 (major histocompatibility complex, class I-related): TdgClinicalTrial

Compound: ANTI-THYMOCYTE GLOBULIN
